FOS (Fos proto-oncogene, AP-1 transcription factor subunit) (part 2 of 9)
Homo sapiens, GTRD 20.06

Method: at least one ChIP-seq meta-cluster of the factor in the promoter, -1000 to +100 bp from the transcription start site

Bound genes, continued:
ANAPC5, ANAPC7, ANG, ANGEL1, ANGEL2, ANGPT1, ANGPT2, ANGPTL2, ANGPTL4, ANGPTL5, ANGPTL6, ANK1, ANK2, ANK3, ANKAR, ANKEF1, ANKFN1, ANKFY1, ANKH, ANKHD1, ANKHD1-DT, ANKHD1-EIF4EBP3, ANKIB1, ANKLE1, ANKLE2,
ANKMY1, ANKMY2, ANKRA2, ANKRD1, ANKRD11, ANKRD11-AS2, ANKRD12, ANKRD13A, ANKRD13B, ANKRD13C, ANKRD13C-DT, ANKRD13D, ANKRD16, ANKRD17, ANKRD17-DT, ANKRD19P, ANKRD2, ANKRD20A11P, ANKRD20A18P, ANKRD22, ANKRD23, ANKRD24, ANKRD26, ANKRD26P4, ANKRD27,
ANKRD28, ANKRD29, ANKRD31, ANKRD33, ANKRD33BP1, ANKRD34A, ANKRD37, ANKRD39, ANKRD40, ANKRD40CL, ANKRD42, ANKRD42-DT, ANKRD44, ANKRD44-AS1, ANKRD46, ANKRD49, ANKRD50, ANKRD52, ANKRD53, ANKRD54, ANKRD55, ANKRD55-AS1, ANKRD6, ANKRD62, ANKRD9,
ANKS1A, ANKS1B, ANKS3, ANKS6, ANKUB1, ANKZF1, ANLN, ANO1, ANO10, ANO2, ANO3, ANO4, ANO6, ANO7, ANO8, ANO9, ANP32A, ANP32AP1, ANP32B, ANP32BP1, ANP32E, ANPEP, ANTKMT, ANTXR1, ANTXR2,
ANTXRL, ANXA1, ANXA10, ANXA11, ANXA2, ANXA2R, ANXA2R-AS1, ANXA3, ANXA4, ANXA6, ANXA7, ANXA8L1, AOAH, AOC1, AOC2, AOC3, AOPEP, AOX1, AOX2P, AP000347.2, AP000350.5, AP000350.7, AP000355.1, AP000432.1, AP000547.3,
AP000640.1, AP000688.3, AP000692.2, AP000757.2, AP000769.2, AP000777.2, AP000781.1, AP000786.1, AP000808.1, AP000821.1, AP000864.1, AP000879.2, AP000892.1, AP000893.2, AP000894.4, AP000915.2, AP000936.1, AP000944.1, AP001007.2, AP001007.3, AP001020.3, AP001033.2, AP001046.1, AP001062.2, AP001094.2,
AP001107.2, AP001107.3, AP001107.5, AP001160.2, AP001160.3, AP001160.4, AP001172.1, AP001178.3, AP001180.2, AP001189.3, AP001267.1, AP001267.2, AP001267.4, AP001330.4, AP001363.2, AP001412.1, AP001432.1, AP001437.1, AP001469.1, AP001469.3, AP001476.1, AP001476.3, AP001596.1, AP001619.1, AP001619.2,
AP001625.1, AP001781.1, AP001972.2, AP001972.4, AP002008.1, AP002336.2, AP002340.1, AP002358.1, AP002433.1, AP002478.2, AP002761.4, AP002812.5, AP003027.1, AP003031.1, AP003059.2, AP003064.2, AP003068.1, AP003068.3, AP003071.3, AP003071.4, AP003117.1, AP003119.1, AP003123.1, AP003171.1, AP003351.1,
AP003354.2, AP003392.4, AP003419.2, AP003419.3, AP003465.2, AP003467.1, AP003469.3, AP003472.2, AP003476.1, AP003500.1, AP003550.1, AP003555.1, AP004609.1, AP005120.1, AP005131.2, AP005137.2, AP005264.1, AP005264.4, AP005273.1, AP005329.2, AP005329.3, AP005432.2, AP006219.1, AP006287.2, AP006333.2,
AP006621.1, AP006621.4, AP006623.1, AP006748.1, AP007216.1, AP1AR, AP1B1, AP1B1P1, AP1G1, AP1G2, AP1G2-AS1, AP1M1, AP1M2, AP1S1, AP1S2, AP1S3, AP2A1, AP2A2, AP2B1, AP2M1, AP2S1, AP3B1, AP3B2, AP3D1, AP3M1,
AP3M2, AP3S1, AP3S2, AP4B1, AP4E1, AP4M1, AP4S1, AP5B1, AP5M1, AP5S1, AP5Z1, APAF1, APBA1, APBA2, APBA3, APBB1, APBB2, APBB3, APC, APC2, APCDD1L, APCDD1L-DT, APEH, APELA, APEX1,
APEX2, APH1A, APH1B, API5, APIP, APLF, APLN, APLNR, APLP2, APMAP, APOA1, APOA5, APOB, APOBEC1, APOBEC3A, APOBEC3B, APOBEC3C, APOBEC3D, APOBEC3F, APOBEC3H, APOBR, APOC2, APOC3, APOD, APOH,
APOL1, APOL2, APOL3, APOL4, APOL6, APOLD1, APOM, APOO, APOOL, APP, APP-DT, APPBP2, APPL1, APPL2, APRT, APTR, APTX, AQP1, AQP10, AQP11, AQP3, AQP5, AQP5-AS1, AQP6, AQP7,
AQR, ARAF, ARAP1, ARAP1-AS2, ARAP2, ARAP2-AS1, ARAP3, ARB2A, ARC, AREG, AREL1, ARF1, ARF3, ARF4, ARF5, ARF6, ARFGAP1, ARFGAP2, ARFGAP3, ARFGEF2, ARFGEF3, ARFIP1, ARFIP2, ARFRP1, ARG2,
ARGLU1, ARHGAP1, ARHGAP10, ARHGAP11A, ARHGAP11B-DT, ARHGAP12, ARHGAP15, ARHGAP17, ARHGAP18, ARHGAP19, ARHGAP19-SLIT1, ARHGAP20, ARHGAP21, ARHGAP23, ARHGAP24, ARHGAP25, ARHGAP26, ARHGAP27, ARHGAP27P1-BPTFP1-KPNA2P3, ARHGAP28, ARHGAP30, ARHGAP31, ARHGAP31-AS1, ARHGAP32, ARHGAP33,
ARHGAP35, ARHGAP4, ARHGAP42, ARHGAP42-AS1, ARHGAP44, ARHGAP45, ARHGAP5, ARHGAP6, ARHGAP8, ARHGAP9, ARHGDIA, ARHGDIB, ARHGDIG, ARHGEF1, ARHGEF10, ARHGEF10L, ARHGEF11, ARHGEF12, ARHGEF15, ARHGEF16, ARHGEF17, ARHGEF17-AS1, ARHGEF18, ARHGEF19, ARHGEF2,
ARHGEF2-AS1, ARHGEF2-AS2, ARHGEF25, ARHGEF26-AS1, ARHGEF28, ARHGEF3, ARHGEF3-AS1, ARHGEF37, ARHGEF38, ARHGEF38-IT1, ARHGEF4, ARHGEF40, ARHGEF6, ARHGEF7, ARHGEF9, ARID1A, ARID1B, ARID2, ARID3A, ARID3B, ARID4A, ARID4B, ARID5A, ARID5B, ARIH1,
ARIH2, ARIH2OS, ARK2N, ARL1, ARL13B, ARL14, ARL14EP, ARL14EPL, ARL15, ARL16, ARL17A, ARL17B, ARL2, ARL2-SNX15, ARL2BP, ARL2BPP10, ARL3, ARL4A, ARL4D, ARL5A, ARL5B, ARL5C, ARL6, ARL6IP1, ARL6IP4,
ARL6IP5, ARL6IP6, ARL8A, ARL8B, ARLNC1, ARMC1, ARMC12, ARMC2, ARMC5, ARMC6, ARMC7, ARMC8, ARMC9, ARMCX1, ARMCX3, ARMCX4, ARMCX5, ARMCX6, ARMH1, ARMH2, ARMH3, ARMH4, ARNT, ARNT2, ARPC1A,
ARPC2, ARPC3, ARPC4, ARPC4-TTLL3, ARPC5, ARPC5L, ARPP19, ARPP21-AS1, ARRB1, ARRB2, ARRDC1, ARRDC1-AS1, ARRDC2, ARRDC3, ARRDC3-AS1, ARRDC4, ARRDC5, ARSA, ARSB, ARSD, ARSG, ARSJ, ARSK, ARSL, ART3,
ARTN, ARV1, ARVCF, ARX, ASAH1, ASAP1, ASAP2, ASAP3, ASB1, ASB14, ASB15-AS1, ASB16-AS1, ASB18, ASB5, ASB6, ASB7, ASB8, ASB9, ASCC1, ASCC2, ASCC3, ASF1A, ASF1B, ASGR1, ASH1L,
ASH2L, ASIC1, ASIC3, ASIC4, ASL, ASNS, ASNSD1, ASNSP1, ASPA, ASPH, ASPHD1, ASPHD2, ASPM, ASPN, ASPSCR1, ASRGL1, ASS1, ASS1P1, ASS1P10, ASTE1, ASTL, ASTN2, ASXL1, ASXL2, ASXL3,
ATAD2, ATAD2B, ATAD3A, ATAD3B, ATAD5, ATAT1, ATE1, ATF1, ATF2, ATF3, ATF4, ATF5, ATF6, ATF6-DT, ATF6B, ATF7, ATF7-NPFF, ATF7IP, ATF7IP2, ATG10, ATG101, ATG12, ATG13, ATG14, ATG16L1,
ATG16L2, ATG2A, ATG2B, ATG3, ATG4A, ATG4B, ATG4C, ATG4D, ATG5, ATG7, ATG9A, ATG9B, ATIC, ATL1, ATL2, ATL3, ATM, ATMIN, ATN1, ATOH1, ATOH7, ATOH8, ATOSA, ATOSB, ATOX1,
ATP10A, ATP10D, ATP11A, ATP11C, ATP13A1, ATP13A2, ATP13A3, ATP13A4, ATP1A1, ATP1A1-AS1, ATP1A2, ATP1A3, ATP1B1, ATP1B3, ATP23, ATP2A1, ATP2A1-AS1, ATP2A2, ATP2A3, ATP2B1, ATP2B1-AS1, ATP2B4, ATP2C1, ATP2C2, ATP4A,
ATP5F1A, ATP5F1B, ATP5F1C, ATP5F1D, ATP5F1E, ATP5IF1, ATP5MC1, ATP5MC2, ATP5MC3, ATP5ME, ATP5MF, ATP5MF-PTCD1, ATP5MG, ATP5MGP3, ATP5MJ, ATP5MK, ATP5PB, ATP5PD, ATP5PF, ATP5PO, ATP6AP1, ATP6AP1-DT, ATP6AP2, ATP6V0A1, ATP6V0A2,
ATP6V0A4, ATP6V0B, ATP6V0C, ATP6V0CP3, ATP6V0D1, ATP6V0D1-DT, ATP6V0D2, ATP6V0E1, ATP6V0E1P1, ATP6V0E2, ATP6V0E2-AS1, ATP6V1A, ATP6V1B1-AS1, ATP6V1B2, ATP6V1C1, ATP6V1C2, ATP6V1D, ATP6V1E1, ATP6V1E2, ATP6V1F, ATP6V1FP1, ATP6V1G1, ATP6V1G2, ATP6V1G2-DDX39B, ATP6V1G3,
ATP6V1H, ATP7A, ATP7B, ATP8A1, ATP8B1-AS1, ATP8B2, ATP8B3, ATP8B4, ATP9A, ATP9B, ATPAF1, ATPAF2, ATPSCKMT, ATR, ATRN, ATRX, ATXN1, ATXN10, ATXN1L, ATXN2, ATXN2L, ATXN3, ATXN7, ATXN7L1, ATXN7L2,
ATXN7L3, ATXN7L3-AS1, ATXN7L3B, AUH, AUNIP, AUP1, AURKA, AURKAIP1, AURKB, AURKC, AUTS2, AVEN, AVIL, AVL9, AVPI1, AVPR2, AXDND1, AXIN1, AXIN2, AXL, AZGP1, AZI2, AZIN1, AZIN2, B2M,
B3GALNT1, B3GALNT2, B3GALT1, B3GALT1-AS1, B3GALT4, B3GALT6, B3GALT9, B3GAT3, B3GNT3, B3GNT4, B3GNT5, B3GNT6, B3GNT7, B3GNT9, B4GALNT1, B4GALNT2, B4GALNT3, B4GALNT4, B4GALT1, B4GALT1-AS1, B4GALT3, B4GALT4, B4GALT5, B4GALT7, B4GAT1,
B4GAT1-DT, B9D1, B9D2, BAALC, BABAM1, BABAM2, BACC1, BACE1, BACE2, BACH1-IT1, BACH2, BAD, BAG1, BAG2, BAG3, BAG4, BAG5, BAG6, BAHCC1, BAHD1, BAIAP2, BAIAP2-DT, BAIAP2L1, BAIAP2L2, BAIAP3,
BAK1, BAMBI, BANCR, BANF1, BANK1, BANP, BAP1, BARD1, BARHL1, BARHL2, BARX2, BASP1, BATF, BATF2, BATF3, BAX, BAZ1A, BAZ1A-AS1, BAZ1B, BAZ2A, BAZ2B, BAZ2B-AS1, BBC3, BBIP1, BBLN,
BBOF1, BBOX1, BBS1, BBS10, BBS12, BBS2, BBS4, BBS5, BBS7, BBS7-DT, BBS9, BBX, BCAM, BCAN-AS2, BCAP29, BCAR1, BCAR3, BCAS2, BCAS3, BCAS4, BCAT1, BCAT2, BCCIP, BCDIN3D, BCDIN3D-AS1,
BCKDHA, BCKDHB, BCKDK, BCL10, BCL11B, BCL2, BCL2A1, BCL2L1, BCL2L11, BCL2L12, BCL2L13, BCL2L14, BCL2L2, BCL2L2-PABPN1, BCL3, BCL6, BCL6B, BCL7B, BCL7C, BCL9, BCL9L, BCLAF1, BCO1, BCO2, BCOR,
BCORL1, BCR, BCRP2, BCRP3, BCRP8, BCS1L, BCYRN1, BDH1, BDH2, BDKRB1, BDKRB2, BDNF, BDNF-AS, BDP1, BEAN1-AS1, BECN1, BEGAIN, BEND3, BEND6, BEND7, BEST1, BEST3, BET1, BET1L, BEX4,
BFAR, BFSP1, BFSP2, BGLAP, BGN, BHLHA15, BHLHA9, BHLHE22-AS1, BHLHE40, BHLHE40-AS1, BHLHE41, BHMT, BICD1, BICD1-AS1, BICD2, BICDL1, BICRA, BICRA-AS2, BICRAL, BIN1, BIN2, BIN3, BIRC2, BIRC3, BIRC6,
BIRC7, BISPR, BIVM, BKGD, BLCAP, BLID, BLM, BLMH, BLNK, BLOC1S1, BLOC1S2, BLOC1S3, BLOC1S4, BLOC1S5, BLOC1S5-TXNDC5, BLOC1S6, BLTP1, BLTP2, BLTP3A, BLTP3B, BLTP3B-DT, BLVRA, BLVRB, BLZF1, BMAL1,
BMAL2, BMERB1, BMF, BMI1, BMP1, BMP2K, BMP2K-DT, BMP4, BMP6, BMP7, BMP8A, BMP8B, BMPER, BMPR1A, BMPR1B, BMS1, BMS1P1, BMS1P4, BMS1P4-AGAP5, BMX, BNC2, BNIP1, BNIP2, BNIP3, BNIP3L,
BNIP3P37, BNIP3P40, BNIP3P44, BNIP3P8, BOC, BOD1, BOD1L1, BOK, BOLA1, BOP1, BORA, BORCS5, BORCS7, BORCS8, BPGM, BPHL, BPIFB2, BPIFC, BPNT1, BPNT2, BPTF, BRAF, BRAP, BRAT1, BRCA1,
BRCA2, BRD1, BRD10, BRD2, BRD3, BRD3OS, BRD4, BRD7, BRD7P5, BRD8, BRDT, BRF1, BRF2, BRI3, BRINP2, BRINP3, BRINP3-DT, BRIP1, BRIX1, BRIX1P1, BRK1, BRME1, BRMS1, BRMS1L, BROX,
BRPF1, BRPF3, BRSK2, BRWD1, BRWD3, BSCL2, BSDC1, BSG, BSN, BST1, BST2, BTAF1, BTBD1, BTBD10, BTBD16, BTBD19, BTBD2, BTBD3, BTBD6, BTBD7, BTBD8, BTBD9, BTD, BTF3, BTF3L4,
BTG1, BTG2, BTG2-DT, BTG3, BTG3-AS1, BTK, BTLA, BTN2A1, BTN2A2, BTN2A3P, BTN3A1, BTN3A2, BTN3A3, BTNL12P, BTNL8, BTRC, BUB1, BUB1B, BUB3, BUD13, BUD13-DT, BUD23, BUD31, BUD31P1, BX284668.6,
BX322234.2, BX323046.1, BX539320.1, BX546450.1, BYSL, BZW1, BZW1-AS1, BZW2, C10orf143, C10orf53, C10orf55, C10orf88, C10orf90, C10orf95-AS1, C11orf21, C11orf24, C11orf40, C11orf42, C11orf52, C11orf58, C11orf65, C11orf68, C11orf71, C11orf86, C11orf91,
C11orf96, C11orf98, C12orf43, C12orf57, C12orf60, C12orf75, C12orf75-AS1, C12orf76, C13orf46, C14orf119, C14orf132, C14orf93, C15orf40, C15orf61, C15orf62, C16orf46, C16orf46-AS1, C16orf95, C16orf95-DT, C16orf96, C17orf100, C17orf107, C17orf58, C17orf67, C17orf75,
C18orf32, C18orf54, C19orf12, C19orf25, C19orf33, C19orf38, C19orf44, C19orf47, C19orf48P, C19orf53, C19orf73, C19orf81, C1D, C1GALT1, C1GALT1C1, C1GALT1C1L, C1orf105, C1orf116, C1orf122, C1orf141, C1orf159, C1orf167, C1orf167-AS1, C1orf174, C1orf198,
C1orf21, C1orf21-DT, C1orf210, C1orf216, C1orf220, C1orf226, C1orf35, C1orf50, C1orf52, C1orf54, C1orf56, C1orf74, C1orf94, C1QBP, C1QL1, C1QTNF1, C1QTNF2, C1QTNF3, C1QTNF5, C1QTNF6, C1QTNF7, C1QTNF9, C1QTNF9B, C1R, C1RL,
C1RL-AS1, C1S, C2, C2-AS1, C20orf141, C20orf96, C21orf58, C21orf91, C22orf15, C22orf23, C22orf39, C22orf46P, C2CD2, C2CD2L, C2CD3, C2CD4B, C2CD4C, C2CD4D, C2CD5, C2orf15, C2orf42, C2orf68, C2orf69, C2orf76, C2orf78,
C2orf92, C3, C3AR1, C3orf18, C3orf36, C3orf38, C3orf49, C3orf70, C3orf86P, C4BPB, C4orf17, C4orf33, C4orf36, C4orf46, C4orf51, C4orf54, C5, C5AR1, C5AR2, C5orf15, C5orf22, C5orf24, C5orf34, C5orf46, C5orf47,
C5orf52, C6orf120, C6orf132, C6orf47, C6orf52, C6orf62, C6orf89, C7, C7orf25, C7orf57, C8G, C8orf33, C8orf34-AS1, C8orf44, C8orf49, C8orf58, C8orf74, C8orf76, C8orf82, C9, C9orf40, C9orf43, C9orf72, C9orf78, C9orf85,
CA1, CA10, CA11, CA12, CA13, CA14, CA2, CA5B, CA5BP1, CA9, CAAP1, CAB39, CAB39L, CABIN1, CABLES1, CABLES2, CABP1, CABP1-DT, CABYR, CACFD1, CACHD1, CACNA1A, CACNA1D, CACNA1E, CACNA1G,
CACNA1H, CACNA1I, CACNA2D4, CACNB1, CACNB2, CACNB3, CACNB4, CACNG2, CACNG7, CACTIN, CACTIN-AS1, CACUL1, CACYBP, CAD, CADM1, CADM2, CADM3, CADM4, CADPS, CADPS2, CAGE1, CALB1, CALB2, CALCB, CALCOCO1,
CALCOCO2, CALCR, CALCRL, CALD1, CALHM2, CALHM3, CALHM4, CALHM5, CALHM6, CALM1, CALM2, CALM3, CALML4, CALN1, CALR, CALR3, CALU, CAMK1, CAMK1G, CAMK2A, CAMK2B, CAMK2D, CAMK2G, CAMK2N1, CAMK4,
CAMKK1, CAMKK2, CAMKMT, CAMLG, CAMP, CAMSAP1, CAMSAP2, CAMTA1, CAMTA2, CAND1, CAND2, CANT1, CANX, CAP1, CAP1P2, CAPG, CAPN1, CAPN1-AS1, CAPN10, CAPN10-DT, CAPN13, CAPN14, CAPN15, CAPN2, CAPN3,
CAPN5, CAPN6, CAPN7, CAPN8, CAPN9-AS1, CAPNS1, CAPNS1P1, CAPRIN1, CAPRIN2, CAPS, CAPS2, CAPSL, CAPSL-DT, CAPZA1, CAPZA2, CAPZB, CARD10, CARD14, CARD16, CARD19, CARD6, CARD8, CARD8-AS1, CARD9, CARF,
CARHSP1, CARM1, CARMIL1, CARMIL2, CARNMT1, CARS1, CARS2, CASC11, CASC17, CASC18, CASC2, CASC3, CASD1, CASK, CASKIN2, CASP1, CASP10, CASP14, CASP1P2, CASP2, CASP3, CASP4, CASP4LP, CASP6, CASP7,
CASP8, CASP8AP2, CASP9, CASQ1, CASR, CASS4, CAST, CASTOR1, CASTOR3P, CASZ1, CAT, CATIP, CATIP-AS1, CATSPER1, CATSPER2P1, CATSPER4, CATSPERB, CATSPERD, CATSPERE, CATSPERG, CATSPERZ, CAV1, CAV2, CAV2-DT, CAVIN1,
CAVIN2, CAVIN3, CAVIN4, CBFA2T2, CBFA2T3, CBFB, CBL, CBLB, CBLC, CBLIF, CBLL1, CBLL1-AS1, CBLN1, CBLN2, CBLN3, CBR1, CBR3, CBR3-AS1, CBR4, CBX1, CBX3, CBX4, CBX5, CBX6, CBX8,
CBY1, CC2D1A, CC2D1B, CC2D2A, CC2D2B, CCAR1, CCAR2, CCAT2, CCBE1, CCDC102A, CCDC102B, CCDC106, CCDC107, CCDC110, CCDC116, CCDC117, CCDC12, CCDC121, CCDC122, CCDC124, CCDC126, CCDC127, CCDC13, CCDC134, CCDC136,
CCDC137, CCDC137P1, CCDC138, CCDC14, CCDC142, CCDC144CP, CCDC144NL, CCDC146, CCDC146-AS1, CCDC148, CCDC149, CCDC15, CCDC150, CCDC152, CCDC157, CCDC158, CCDC159, CCDC160, CCDC162P, CCDC163, CCDC167, CCDC169, CCDC169-SOHLH2, CCDC171, CCDC174,
CCDC177, CCDC178, CCDC18, CCDC183, CCDC186, CCDC190, CCDC191, CCDC192, CCDC194, CCDC197, CCDC22, CCDC24, CCDC25, CCDC28A, CCDC28A-AS1, CCDC28B, CCDC3, CCDC30, CCDC32, CCDC33, CCDC38, CCDC39-AS1, CCDC42, CCDC43, CCDC47,
CCDC50, CCDC51, CCDC57, CCDC59, CCDC6, CCDC61, CCDC62, CCDC66, CCDC69, CCDC7, CCDC70, CCDC71L, CCDC77, CCDC78, CCDC8, CCDC80, CCDC82, CCDC83, CCDC85A, CCDC85C, CCDC86, CCDC87, CCDC88A, CCDC88B, CCDC88C,
CCDC89, CCDC9, CCDC90B, CCDC91, CCDC92, CCDC92B, CCDC97, CCDC9B, CCER2, CCHCR1, CCL16, CCL2, CCL20, CCL22, CCL24, CCL25, CCL26, CCL27, CCL3, CCL3-AS1, CCL3L3, CCL4L2, CCL5, CCL7, CCM2,
CCN1, CCN2, CCN3, CCN4, CCN5, CCNA2, CCNB1, CCNB1IP1, CCNB2, CCNB2P1, CCNB3, CCNC, CCND1, CCND2, CCND2-AS1, CCND3, CCNDBP1, CCNE2, CCNF, CCNG1, CCNG2, CCNH, CCNI, CCNJ, CCNJL,
CCNK, CCNL1, CCNL2, CCNP, CCNT1, CCNT2, CCNY, CCNYL1, CCNYL2, CCP110, CCPG1, CCR10, CCR2, CCR3, CCR4, CCR5, CCR5AS, CCR6, CCR7, CCRL2, CCS, CCSAP, CCSER2, CCT2, CCT3,
CCT4, CCT5, CCT6A, CCT6B, CCT6P1, CCT6P3, CCT7, CCT8, CCZ1B, CCZ1P1, CD101-AS1, CD109, CD151, CD163L1, CD164, CD180, CD19, CD200, CD22, CD226, CD244, CD27-AS1, CD274, CD276, CD28,
CD2AP, CD2BP2, CD300E, CD300LB, CD300LD, CD300LF, CD320, CD34, CD36, CD37, CD3D, CD4, CD40, CD40LG, CD44, CD44-DT, CD46, CD46P1, CD47, CD52, CD53, CD55, CD58, CD59, CD63,
CD63-AS1, CD68, CD69, CD7, CD70, CD72, CD74, CD81, CD81-AS1, CD82, CD83P1, CD86, CD8A, CD9, CD93, CD96, CD99, CD99L2, CD99P1, CDADC1, CDAN1, CDC123, CDC14A, CDC14B, CDC16,
CDC20, CDC20-DT, CDC20B, CDC23, CDC25A, CDC25B, CDC25C, CDC26, CDC27, CDC34, CDC37, CDC37L1, CDC37L1-DT, CDC40, CDC42, CDC42BPA, CDC42BPB, CDC42EP1, CDC42EP2, CDC42EP3, CDC42EP4, CDC42EP5, CDC42SE1, CDC42SE2, CDC45,
CDC50A, CDC50B, CDC5L, CDC6, CDC7, CDC73, CDCA2, CDCA3, CDCA4, CDCA5, CDCA7, CDCA7L, CDCA8, CDCP1, CDCP2, CDH11, CDH13-AS2, CDH15, CDH16, CDH18, CDH2, CDH2-AS1, CDH22, CDH23, CDH24,
CDH26, CDH3, CDH5, CDHR1, CDHR2, CDHR3, CDHR4, CDHR5, CDIN1, CDIP1, CDIPT, CDIPTOSP, CDK1, CDK10, CDK11A, CDK11B, CDK12, CDK13, CDK14, CDK15, CDK16, CDK17, CDK18, CDK19, CDK2,
CDK20, CDK2AP1, CDK2AP2, CDK4, CDK4P1, CDK5, CDK5P1, CDK5R1, CDK5R2, CDK5RAP1, CDK5RAP2, CDK5RAP3, CDK6, CDK6-AS1, CDK7, CDK8, CDK9, CDKAL1, CDKL1, CDKL2, CDKL3, CDKL4, CDKL5, CDKN1A, CDKN1B,
CDKN1C, CDKN2A, CDKN2AIP, CDKN2B-AS1, CDKN2C, CDKN2D, CDKN3, CDNF, CDON, CDPF1, CDR2, CDR2-DT, CDR2L, CDRT4, CDRT8, CDS1, CDS2, CDT1, CDV3, CDYL, CEACAM1, CEACAM16, CEACAM16-AS1, CEACAM19, CEACAM20,
CEACAM21, CEACAMP10, CEBPA, CEBPA-DT, CEBPB, CEBPB-AS1, CEBPD, CEBPG, CEBPZ, CECR2, CELA2A, CELA2B, CELA3B, CELF1, CELF2, CELF3, CELF5, CELF6, CELSR1, CELSR2, CELSR3, CEMIP, CEMIP2, CEMP1, CENATAC,
CENPA, CENPB, CENPC, CENPE, CENPF, CENPH, CENPI, CENPK, CENPL, CENPM, CENPN, CENPO, CENPP, CENPQ, CENPS, CENPS-CORT, CENPT, CENPU, CENPV, CENPW, CENPX, CEP104, CEP112, CEP120, CEP126,
CEP128, CEP131, CEP135, CEP15, CEP152, CEP162, CEP164, CEP164P1, CEP170, CEP170B, CEP19, CEP192, CEP192P1, CEP20, CEP250, CEP290, CEP295, CEP350, CEP41, CEP43, CEP44, CEP55, CEP57, CEP57L1, CEP63,
CEP68, CEP70, CEP72, CEP76, CEP78, CEP83, CEP83-DT, CEP85, CEP85L, CEP89, CEP95, CEP97, CEPT1, CERCAM, CERK, CERKL, CEROX1, CERS2, CERS4, CERS5, CERS6, CERS6-AS1, CERT1, CES2, CES4A,
CES5A, CETN2, CETN3, CETN3-AS1, CFAP100, CFAP119, CFAP126, CFAP144, CFAP144P1, CFAP161, CFAP184, CFAP20, CFAP206, CFAP20DC, CFAP20DC-AS1, CFAP210, CFAP251, CFAP263, CFAP276, CFAP298, CFAP298-TCP10L, CFAP299, CFAP300, CFAP36, CFAP410,
CFAP418, CFAP418-AS1, CFAP43, CFAP44, CFAP46, CFAP52, CFAP54, CFAP57, CFAP58, CFAP58-DT, CFAP61, CFAP65, CFAP65-AS1, CFAP68, CFAP69, CFAP69P1, CFAP74, CFAP91, CFAP92, CFAP96, CFAP97, CFAP97D1, CFAP99, CFB, CFDP1,
CFH, CFI, CFL1, CFL1P1, CFL2, CFLAR, CFLAR-AS1, CFP, CGAS, CGB1, CGB2, CGB7, CGGBP1, CGN, CGREF1, CGRRF1, CHAC1, CHAF1A, CHAF1B, CHAMP1, CHCHD1, CHCHD10, CHCHD2, CHCHD2P1, CHCHD3,
CHCHD4, CHCHD4P1, CHCHD5, CHCHD6, CHCHD7, CHCT1, CHD1, CHD1L, CHD2, CHD3, CHD4, CHD5, CHD6, CHD7, CHD8, CHD9, CHD9NB, CHEK1, CHEK2, CHERP, CHFR, CHGA, CHGB, CHI3L1, CHI3L2,
CHIA, CHIC1, CHIC2, CHID1, CHILL1, CHIT1, CHKA, CHKB, CHKB-CPT1B, CHKB-DT, CHLSN, CHM, CHMP1A, CHMP1B, CHMP2A, CHMP2B, CHMP3, CHMP4A, CHMP4B, CHMP4C, CHMP5, CHMP6, CHMP7, CHN1, CHN2,
CHORDC1, CHP1, CHPF, CHPF2, CHRAC1, CHRM1, CHRM1-AS1, CHRM2, CHRM3, CHRM3-AS2, CHRM4, CHRNA1, CHRNA2, CHRNA4, CHRNA6, CHRNA7, CHRNB1, CHRNB4, CHRNE, CHROMR, CHST1, CHST10, CHST11, CHST12, CHST13,
CHST2, CHST3, CHST4, CHSY1, CHTF18, CHTOP, CHUK, CHURC1, CHURC1-FNTB, CIAO1, CIAO2A, CIAO2B, CIAO3, CIAPIN1, CIART, CIB1, CIB4, CIBAR1, CIBAR1-DT, CIC, CIDEB, CIDEC, CIDECP1, CIDECP2, CIITA,
CILK1, CILP, CIMAP1C, CIMAP1D, CIMAP3, CIMIP1, CIMIP2B, CIMIP5, CIMIP6, CIP2A, CIPC, CIRBP, CIRBP-AS1, CIROP, CIROZ, CIRSR, CISD1, CISD2, CISD3, CISH, CIT, CITED1, CITED2, CITED4, CIZ1,
CKAP2, CKAP2-DT, CKAP2L, CKAP4, CKAP5, CKB, CKLF, CKLF-CMTM1, CKMT2, CKMT2-AS1, CKS1B, CKS2, CLASP1, CLASP2, CLASRP, CLBA1, CLCA2, CLCA4, CLCC1, CLCF1, CLCN2, CLCN3, CLCN4, CLCN5, CLCN6,
CLCN7, CLCNKA, CLCNKB, CLDN10, CLDN12, CLDN14, CLDN14-AS1, CLDN15, CLDN18, CLDN2, CLDN3, CLDN4, CLDN5, CLDN6, CLDN7, CLDND1, CLDND1-AS1, CLEC10A, CLEC11A, CLEC12A, CLEC12B, CLEC14A, CLEC16A, CLEC17A, CLEC19A,
CLEC2B, CLEC2D, CLEC3B, CLEC4C, CLEC4D, CLEC4G, CLEC4GP1, CLEC4M, CLEC4OP, CLEC5A, CLEC7A, CLEC9A, CLECL1P, CLGN, CLHC1, CLIC1, CLIC2, CLIC4, CLIC5, CLINT1, CLIP1, CLIP2, CLIP4, CLK1, CLK2,
CLK3, CLK4, CLMAT3, CLMB, CLMN, CLMP, CLN3, CLN5, CLN6, CLN8, CLNK, CLNS1A, CLOCK, CLP1, CLPB, CLPP, CLPTM1, CLPTM1L, CLPX, CLSPN, CLSPN-AS1, CLSTN1, CLSTN2, CLSTN3, CLTA,
CLTB, CLTC, CLTCL1, CLTRN, CLU, CLUH, CLUHP10, CLUHP3, CLUL1, CLVS1, CMAHP, CMC1, CMC2, CMC4, CMIP, CMKLR1, CMKLR2, CMPK1, CMPK1P2, CMPK2, CMTM2, CMTM3, CMTM4, CMTM6, CMTR1,
CMTR2, CNBD2, CNBP, CNDP2, CNEP1R1, CNGA1, CNGA3, CNGA4, CNGB1, CNIH1, CNIH2, CNIH3, CNIH3-AS2, CNIH4, CNKSR1, CNKSR3, CNN1, CNN2, CNN3, CNNM2, CNNM3, CNNM4, CNOT1, CNOT10, CNOT11,
CNOT12, CNOT2, CNOT3, CNOT4, CNOT6, CNOT6L, CNOT7, CNOT8, CNOT9, CNP, CNPPD1, CNPY1, CNPY2, CNPY3, CNPY4, CNR2, CNRIP1, CNST, CNTD1, CNTN1, CNTN2, CNTN4, CNTN5, CNTNAP1, CNTNAP2,
CNTNAP5, CNTRL, CNTROB, COA1, COA3, COA4, COA5, COA6, COA6-AS1, COA7, COA8, COASY, COBLL1, COCH, COG2, COG3, COG4, COG5, COG7, COG8, COIL, COL11A2, COL12A1, COL13A1, COL14A1,
COL15A1, COL16A1, COL17A1, COL18A1, COL19A1, COL1A1, COL1A2, COL20A1, COL21A1, COL22A1, COL23A1, COL27A1, COL3A1, COL4A1, COL4A2, COL4A2-AS2, COL4A3, COL4A5, COL4A6, COL5A1, COL5A2, COL6A1, COL6A2, COL6A3, COL6A4P1,
COL6A5, COL7A1, COL8A1, COL8A2, COL9A2, COLCA1, COLEC10, COLEC11, COLEC12, COLGALT1, COLQ, COMMD1, COMMD10, COMMD2, COMMD3, COMMD3-BMI1, COMMD4, COMMD5, COMMD6, COMMD8, COMMD9, COMT, COMTD1, COP1, COPA,
COPB1, COPB2, COPB2-DT, COPE, COPG1, COPG2, COPRS, COPS2, COPS3, COPS4, COPS5, COPS5P2, COPS6, COPS7A, COPS7B, COPS8, COPS8-DT, COPS9, COPZ1, COPZ2, COQ10A, COQ10B, COQ2, COQ3, COQ4,
COQ5, COQ6, COQ7, COQ7-DT, COQ8A, COQ8B, COQ9, CORIN-AS1, CORO1A, CORO1B, CORO1C, CORO2A, CORO2B, CORO7, CORO7-PAM16, COSMOC, COTL1, COX10, COX11, COX14, COX15, COX16, COX17, COX18, COX19,
COX20, COX4I1, COX5A, COX5B, COX5BP2, COX6A1, COX6A2, COX6B1, COX6B2, COX6C, COX6CP5, COX6CP7, COX7A2, COX7A2L, COX7B, COX7C, COX8A, COXFA4, COXFA4L2, CP, CPA1, CPA2, CPA3, CPA4, CPA6,
CPAP, CPB1, CPB2-AS1, CPD, CPEB1, CPEB1-AS1, CPEB2, CPEB2-DT, CPEB3, CPEB4, CPED1, CPLANE2, CPLX1, CPLX2, CPM, CPNE1, CPNE2, CPNE3, CPNE4, CPNE5, CPNE8, CPOX, CPPED1, CPQ, CPS1,
CPSF1, CPSF2, CPSF3, CPSF4, CPSF6, CPSF7, CPT1A, CPT1B, CPT1C, CPT2, CPTP, CPVL, CR1L, CRABP2, CRACD, CRACDL, CRACR2A, CRACR2B, CRADD, CRADD-AS1, CRAMP1, CRAT, CRB1, CRB3P1, CRBN,
CRCP, CREB1, CREB3, CREB3L1, CREB3L2, CREB3L2-AS1, CREB3L3, CREB3L4, CREB5, CREBBP, CREBL2, CREBRF, CREBZF, CREG1, CREG2, CRELD1, CRELD2, CREM, CRHR1, CRIM1, CRIM1-DT, CRIP2, CRIP3, CRIPT, CRIPTO3,
CRISP1, CRISP3, CRISPLD1, CRISPLD2, CRK, CRKL, CRLF1, CRLF2, CRLF3, CRLS1, CRMP1, CRNKL1, CROCC, CROCCP1, CROCCP2, CROCCP3, CROT, CRPPA, CRPPA-AS1, CRTAM, CRTAP, CRTC1, CRTC2, CRTC3, CRTC3-AS1,
CRX, CRY1, CRY2, CRYAB, CRYBA4, CRYBB2P1, CRYBG1, CRYBG2, CRYBG3, CRYGC, CRYGN, CRYGS, CRYL1, CRYM, CRYZ, CRYZL1, CS, CSAD, CSDC2, CSDE1, CSE1L-DT, CSF1, CSF1R, CSF2, CSF2RA,
CSF3, CSF3R, CSGALNACT1, CSGALNACT1-AS1, CSGALNACT2, CSGALNACT2-DT, CSH2, CSHL1, CSK, CSKMT, CSMD1, CSMD2, CSMD3, CSNK1A1, CSNK1A1P1, CSNK1D, CSNK1E, CSNK1G1, CSNK1G2, CSNK1G3, CSNK2A1, CSNK2B, CSPP1, CSRNP1, CSRNP2,
CSRNP3, CSRP1, CSRP1-AS1, CSRP2, CSRP3, CST12P, CST13P, CST3, CST4, CST6, CST7, CST9, CST9LP2, CSTA, CSTB, CSTBP1, CSTF1, CSTF2, CSTF2T, CSTF3, CSTF3-DT, CSTPP1, CT47C1, CT55, CT62,
CT69, CT75, CTB-30L5.1, CTBP1, CTBP1-AS, CTBP1-DT, CTBP2, CTBS, CTC1, CTCF, CTCFL, CTDNEP1, CTDP1, CTDP1-DT, CTDSP1, CTDSP2, CTDSPL, CTDSPL2, CTF1, CTH, CTHRC1, CTIF, CTLA4, CTNNA1, CTNNA1-AS1,
CTNNA2, CTNNA3, CTNNAL1, CTNNB1, CTNNBIP1, CTNNBL1, CTNND1, CTNND2, CTNS, CTPS1, CTR9, CTRB1, CTSA, CTSB, CTSC, CTSD, CTSE, CTSF, CTSG, CTSH, CTSK, CTSL, CTSO, CTSS, CTSV,
CTSZ, CTTN, CTTNBP2, CTTNBP2NL, CTU1, CTU2, CTXN1, CU104787.1, CUBNP3, CUEDC1, CUEDC2, CUL1, CUL2, CUL3, CUL4A, CUL4B, CUL5, CUL7, CUL9, CUTA, CUTALP, CUTC, CUX1, CUZD1, CWC15,
CWC22, CWC25, CWC27, CWF19L1, CWF19L2, CXADR, CXCL10, CXCL11, CXCL12, CXCL13, CXCL14, CXCL16, CXCL17, CXCL2, CXCL3, CXCL8, CXCL9, CXCR1, CXCR2, CXCR3, CXCR4, CXCR6, CXorf38, CXorf49C, CXorf58,
CXorf65, CXXC1, CXXC1P1, CXXC4, CXXC4-AS1, CXXC5, CXXC5-AS1, CYB561, CYB561A3, CYB561D2, CYB5A, CYB5B, CYB5D1, CYB5D2, CYB5R1, CYB5R2, CYB5R3, CYB5R4, CYB5R5, CYBA, CYBC1, CYBRD1, CYC1, CYCS, CYFIP1,
CYFIP2, CYGB, CYLD, CYLD-AS1, CYMP, CYMP-AS1, CYP19A1, CYP1B1, CYP1B1-AS1, CYP1D1P, CYP20A1, CYP24A1, CYP26B1, CYP27A1, CYP27B1, CYP2A6, CYP2B7P, CYP2E1, CYP2R1, CYP2S1, CYP2T1P, CYP2U1, CYP2W1, CYP39A1, CYP3A4,
CYP3A43, CYP3A5, CYP3A7, CYP46A1, CYP4B1, CYP4F11, CYP4F12, CYP4F2, CYP4F22, CYP4F26P, CYP4F3, CYP4F8, CYP4V2, CYP51A1, CYP51A1-AS1, CYREN, CYRIA, CYRIB, CYS1, CYSLTR2, CYSRT1, CYSTM1, CYTH1, CYTH2, CYTH3,
CYTH4, CYTIP, CYTOR, CYYR1-AS1, D2HGDH, DAAM1, DAB1, DAB1-AS1, DAB2, DAB2IP, DACH1, DACH2, DACT1, DACT3, DACT3-AS1, DAD1, DAG1, DAGLA, DAGLB, DALRD3, DANCR, DAND5, DAO, DAOA, DAP,
DAP-DT, DAP3, DAPK1, DAPK2, DAPK3, DAPP1, DARS1, DARS1-AS1, DARS2, DAW1, DAXX, DAZAP1, DAZAP2, DBF4, DBF4B, DBI, DBIL5P, DBN1, DBNDD1, DBNDD2, DBP, DBR1, DBT, DCAF1, DCAF11,
DCAF12, DCAF13, DCAF13P1, DCAF15, DCAF16, DCAF17, DCAF4, DCAF4L2, DCAF5, DCAF6, DCAF7, DCAF8, DCAF8-DT, DCAKD, DCANP1, DCBLD1, DCBLD2, DCC, DCDC1, DCDC2B, DCHS2, DCK, DCLK1, DCLK2, DCLRE1A,
DCLRE1B, DCLRE1C, DCN, DCP1A, DCP1B, DCP2, DCPH1, DCST2, DCSTAMP, DCTD, DCTN1, DCTN2, DCTN3, DCTN4, DCTN5, DCTN6, DCTN6-DT, DCTPP1, DCUN1D1, DCUN1D2, DCUN1D3, DCUN1D4, DCUN1D5, DCXR, DCXR-DT,
DDA1, DDAH1, DDAH2, DDB1, DDB2, DDC-AS1, DDHD1, DDHD1-DT, DDHD2, DDI2, DDIAS, DDIT3, DDIT4, DDIT4-AS1, DDIT4L-AS1, DDN, DDO, DDOST, DDR1, DDR2, DDRGK1, DDTP1, DDX1, DDX10, DDX11,
DDX11-AS1, DDX17, DDX18, DDX19A, DDX19A-DT, DDX19B, DDX20, DDX21, DDX23, DDX24, DDX25, DDX27, DDX31, DDX39A, DDX39B, DDX39B-AS1, DDX39BP2, DDX3X, DDX3Y, DDX41, DDX42, DDX46, DDX47, DDX49, DDX5,
DDX50, DDX51, DDX52, DDX53, DDX54, DDX55, DDX55P1, DDX56, DDX59, DDX6, DDX60, DDX60L, DEAF1, DECR1, DECR2, DEDD, DEDD2, DEF6, DEF8, DEFA9P, DEFB113, DEFB124, DEFB129, DEFB135, DEFB136,
DEGS1, DEGS2, DEK, DELE1, DELEC1, DEMA1, DENND10, DENND11, DENND1B, DENND1C, DENND2A, DENND2B, DENND2C, DENND2D, DENND3, DENND3-AS1, DENND4A, DENND4B, DENND4C, DENND5A, DENND5B, DENND5B-AS1, DENND6A, DENND6A-DT, DENND6B,
DENR, DEPDC1, DEPDC1-AS1, DEPDC1B, DEPDC4, DEPDC5, DEPDC7, DEPP1, DEPTOR, DERA, DERL1, DERL2, DERL3, DES, DESI1, DESI2, DET1, DEXI, DFFA, DFFB, DGAT1, DGAT2, DGAT2-DT, DGCR2, DGCR6L,
DGCR8, DGKA, DGKB, DGKD, DGKE, DGKG, DGKH, DGKI, DGKQ, DGKZ, DGLUCY, DGUOK, DGUOK-AS1, DHCR24, DHCR7, DHCR7-DT, DHDDS, DHFR, DHFR2, DHH-AS1, DHODH, DHPS, DHRS1, DHRS12, DHRS13,
DHRS2, DHRS3, DHRS4-AS1, DHRS4L2, DHRS7, DHRS7B, DHRS9, DHTKD1, DHX15, DHX16, DHX29, DHX30, DHX32, DHX33, DHX34, DHX35, DHX36, DHX37, DHX38, DHX40, DHX57, DHX58, DHX8, DHX9, DIABLO,
DIAPH1, DIAPH1-AS1, DIAPH2, DIAPH2-AS1, DIAPH3, DIAPH3-AS1, DICER1, DICER1-AS1, DIDO1, DIMT1, DIMT1P1, DIO1, DIO2, DIP2A, DIP2A-IT1, DIP2B, DIP2C, DIPK1A, DIPK1B, DIPK2A, DIPK2B, DIRAS1, DIRAS2, DIRAS3, DIRC3
